# actin filament (GO:0005884)

Organism: Caenorhabditis elegans
Source: WormEnrichr library GO Cellular Component AutoRIF
Set type: genes linked to the term through PubMed papers that mention both

Genes (82):
cct-5, osg-1, sax-7, unc-87, kri-1, arx-3, rho-1, unc-78, atn-1, tiam-1, idhg-1, dat-1, wdr-46, ger-1, unc-33, dbn-1, ced-1, hpo-30, hmp-2, glr-1, ced-10, inft-2, spc-1, cct-7, fem-2,
pfn-3, ulp-2, gsnl-1, smo-1, cas-2, max-2, dma-1, unc-13, chdp-1, chc-1, gck-1, alfa-1, cyk-1, exc-5, rab-10, nmy-2, vab-10, ehbp-1, par-6, dyn-1, rin-1, act-2, exc-6, ulp-1, fhod-1,
mel-11, unc-94, arx-1, arx-5, pat-10, unc-15, unc-84, hmr-1, arx-2, hip-1, cdc-42, unc-27, sma-5, unc-83, acr-16, unc-54, sma-1, nab-1, ced-6, ifb-2, mrck-1, nmy-1, sem-5, let-502, rab-5,
lev-11, unc-70, unc-60, ced-3, epn-1, dop-1, pak-1
